# Ruffle membrane

Organism: Homo sapiens
Source: Enrichr library Jensen COMPARTMENTS
Set type: proteins located in a subcellular compartment
Resource: http://compartments.jensenlab.org/

Genes (76):
ABCA7, ADGRE2, AIF1, AIF1L, AKT2, APC, ARF4, ARHGEF2, ARHGEF4, BMX, C2CD5, CDKL5, CFL1, CIB1, CLASP2, DIAPH1, DLC1, DNM2, EEF1A1, EPB41L5, EPHA2, EPS8, EPS8L1, EPS8L2, EZR,
FAP, FERMT1, FGD2, FGD5, FGR, HIP1R, IFIT5, INPP5K, ITGAV, ITGB1, ITGB3, KANK1, KSR1, LCP1, MACF1, MYO1C, MYO6, NF2, NME1, PACSIN1, PACSIN2, PAK1, PDE4A, PDE9A, PDPN,
PDXP, PIP5K1A, PIP5K1C, PLA2G4F, PLEKHA1, PLEKHO1, PTPRJ, RAC1, RASGRP2, RIGI, RPS3, SH3YL1, SNTG1, SPATA13, SPRY2, SPRY4, SRC, TESC, THEM4, TIAM1, TIRAP, TLN1, TPM1, TRPV4, TWF1,
WWC1
